resistance to chemicals: decreased (epoxiconazole)
Saccharomyces cerevisiae S288C, Saccharomyces Genome Database phenotype annotations

Parent terms: is a resistance to chemicals: decreased

Genes whose perturbation gives this phenotype (98):
- ALG12 (dolichyl-P-Man:Man(7)GlcNAc(2)-PP-dolichol alpha-1,6-mannosyltransferase): null, homozygous diploid, competitive growth, sensitive at the IC50 concentration of epoxiconazole relative to wt PMID:32919014
- APC5 (anaphase promoting complex subunit 5): null, heterozygous diploid, competitive growth, sensitive at the IC50 concentration of epoxiconazole relative to wt PMID:32919014
- APL4 (AP-1 complex subunit gamma): null, homozygous diploid, competitive growth, sensitive at the IC20 concentration of epoxiconazole relative to wt PMID:32919014
- APM1 (Apm1p): null, homozygous diploid, competitive growth, sensitive at the IC50 concentration of epoxiconazole relative to wt PMID:32919014
- APS1 (Aps1p): null, homozygous diploid, competitive growth, sensitive at the IC20 concentration of epoxiconazole relative to wt PMID:32919014
- ARC18 (Arc18p): null, homozygous diploid, competitive growth, sensitive at the IC50 concentration of epoxiconazole relative to wt PMID:32919014
- ARO2 (bifunctional chorismate synthase/riboflavin reductase): null, homozygous diploid, competitive growth, sensitive at the IC20 concentration of epoxiconazole relative to wt PMID:32919014
- ATG40 (Atg40p): null, homozygous diploid, competitive growth, sensitive at the IC50 concentration of epoxiconazole relative to wt PMID:32919014
- BCP1 (protein-transporting protein BCP1): null, heterozygous diploid, competitive growth, sensitive at the IC50 concentration of epoxiconazole relative to wt PMID:32919014
- BRO1 (Bro1p): null, homozygous diploid, competitive growth, sensitive at the IC50 concentration of epoxiconazole relative to wt PMID:32919014
- BSC1 (Bsc1p): null, homozygous diploid, competitive growth, sensitive at the IC10 concentration of epoxiconazole relative to wt PMID:32919014
- BUD2 (GTPase-activating protein BUD2): null, homozygous diploid, competitive growth, sensitive at the IC50 concentration of epoxiconazole relative to wt PMID:32919014
- CLN2 (cyclin CLN2): null, homozygous diploid, competitive growth, sensitive at the IC20 concentration of epoxiconazole relative to wt PMID:32919014
- CNB1 (calcineurin regulatory subunit B): null, homozygous diploid, competitive growth, sensitive at the IC50 concentration of epoxiconazole relative to wt PMID:32919014
- COQ1 (trans-hexaprenyltranstransferase): null, homozygous diploid, competitive growth, sensitive at the IC50 concentration of epoxiconazole relative to wt PMID:32919014
- DAT1 (Dat1p): null, homozygous diploid, competitive growth, sensitive at the IC50 concentration of epoxiconazole relative to wt PMID:32919014
- DSE1 (Dse1p): null, homozygous diploid, competitive growth, sensitive at the IC50 concentration of epoxiconazole relative to wt PMID:32919014
- ECM3 (putative ATPase ECM3): null, homozygous diploid, competitive growth, sensitive at the IC50 concentration of epoxiconazole relative to wt PMID:32919014
- END3 (End3p): null, homozygous diploid, competitive growth, sensitive at the IC50 concentration of epoxiconazole relative to wt PMID:32919014
- ERG10 (acetyl-CoA C-acetyltransferase): null, heterozygous diploid, competitive growth, sensitive at the IC50 concentration of epoxiconazole relative to wt PMID:32919014
- FAR1 (cyclin-dependent protein serine/threonine kinase inhibiting protein FAR1): null, homozygous diploid, competitive growth, sensitive at the IC50 concentration of epoxiconazole relative to wt PMID:32919014
- FMP46 (putative redox protein): null, homozygous diploid, competitive growth, sensitive at the IC50 concentration of epoxiconazole relative to wt PMID:32919014
- GCG1 (gamma-glutamylcyclotransferase): null, homozygous diploid, competitive growth, sensitive at the IC50 concentration of epoxiconazole relative to wt PMID:32919014
- GCS1 (GTPase-activating protein GCS1): null, homozygous diploid, competitive growth, sensitive at the IC50 concentration of epoxiconazole relative to wt PMID:32919014
- HMF1 (putative isoleucine biosynthesis protein HMF1): null, homozygous diploid, competitive growth, sensitive at the IC50 concentration of epoxiconazole relative to wt PMID:32919014
- HXT4 (hexose transporter HXT4): null, homozygous diploid, competitive growth, sensitive at the IC20 concentration of epoxiconazole relative to wt PMID:32919014
- IMG1 (mitochondrial 54S ribosomal protein bL19m IMG1): null, homozygous diploid, competitive growth, sensitive at the IC50 concentration of epoxiconazole relative to wt PMID:32919014
- INP51 (phosphoinositide 5-phosphatase INP51): null, homozygous diploid, competitive growth, sensitive at the IC50 concentration of epoxiconazole relative to wt PMID:32919014
- IOC4 (Ioc4p): null, homozygous diploid, competitive growth, sensitive at the IC50 concentration of epoxiconazole relative to wt PMID:32919014
- KGD1 (alpha-ketoglutarate dehydrogenase KGD1): null, homozygous diploid, competitive growth, sensitive at the IC50 concentration of epoxiconazole relative to wt PMID:32919014
- LAA2 (Laa2p): null, homozygous diploid, competitive growth, sensitive at the IC20 concentration of epoxiconazole relative to wt PMID:32919014
- MEF2 (mitochondrial elongation factor MEF2): null, homozygous diploid, competitive growth, sensitive at the IC50 concentration of epoxiconazole relative to wt PMID:32919014
- MGT1 (methylated-DNA--protein-cysteine methyltransferase): null, homozygous diploid, competitive growth, sensitive at the IC50 concentration of epoxiconazole relative to wt PMID:32919014
- MHR1 (mitochondrial 54S ribosomal protein mL67 MHR1): null, homozygous diploid, competitive growth, sensitive at the IC50 concentration of epoxiconazole relative to wt PMID:32919014
- MIY2 (ubiquitinyl hydrolase 1): null, homozygous diploid, competitive growth, sensitive at the IC10 concentration of epoxiconazole relative to wt PMID:32919014
- MMP1 (S-methylmethionine permease MMP1): null, homozygous diploid, competitive growth, sensitive at the IC50 concentration of epoxiconazole relative to wt PMID:32919014
- MOB2 (Mob2p): null, heterozygous diploid, competitive growth, sensitive at the IC50 concentration of epoxiconazole relative to wt PMID:32919014
- MRM1 (Mrm1p): null, homozygous diploid, competitive growth, sensitive at the IC50 concentration of epoxiconazole relative to wt PMID:32919014
- MRP21 (mitochondrial 37S ribosomal protein bS21m MRP21): null, homozygous diploid, competitive growth, sensitive at the IC20 concentration of epoxiconazole relative to wt PMID:32919014
- MRPL16 (mitochondrial 54S ribosomal protein uL16m MRPL16): null, homozygous diploid, competitive growth, sensitive at the IC20 concentration of epoxiconazole relative to wt PMID:32919014
- MRPL9 (mitochondrial 54S ribosomal protein uL3m MRPL9): null, homozygous diploid, competitive growth, sensitive at the IC50 concentration of epoxiconazole relative to wt PMID:32919014
- MRPS5 (mitochondrial 37S ribosomal protein uS5m MRPS5): null, homozygous diploid, competitive growth, sensitive at the IC50 concentration of epoxiconazole relative to wt PMID:32919014
- MSD1 (aspartate--tRNA ligase MSD1): null, homozygous diploid, competitive growth, sensitive at the IC50 concentration of epoxiconazole relative to wt PMID:32919014
- MSF1 (phenylalanine--tRNA ligase): null, homozygous diploid, competitive growth, sensitive at the IC50 concentration of epoxiconazole relative to wt PMID:32919014
- MSN5 (karyopherin MSN5): null, homozygous diploid, competitive growth, sensitive at the IC20 concentration of epoxiconazole relative to wt PMID:32919014
- MSS11 (Mss11p): null, homozygous diploid, competitive growth, sensitive at the IC50 concentration of epoxiconazole relative to wt PMID:32919014
- MTC2 (Mtc2p): null, homozygous diploid, competitive growth, sensitive at the IC50 concentration of epoxiconazole relative to wt PMID:32919014
- MTC4 (Mtc4p): null, homozygous diploid, competitive growth, sensitive at the IC50 concentration of epoxiconazole relative to wt PMID:32919014
- MTC6 (Mtc6p): null, homozygous diploid, competitive growth, sensitive at the IC20 concentration of epoxiconazole relative to wt PMID:32919014
- MTM1 (Mtm1p): null, homozygous diploid, competitive growth, sensitive at the IC50 concentration of epoxiconazole relative to wt PMID:32919014
- MVB12 (ubiquitin-binding ESCRT-I subunit protein MVB12): null, homozygous diploid, competitive growth, sensitive at the IC50 concentration of epoxiconazole relative to wt PMID:32919014
- PLP1 (Plp1p): null, homozygous diploid, competitive growth, sensitive at the IC50 concentration of epoxiconazole relative to wt PMID:32919014
- PMU1 (putative phosphomutase): null, homozygous diploid, competitive growth, sensitive at the IC50 concentration of epoxiconazole relative to wt PMID:32919014
- PNC1 (nicotinamidase): null, homozygous diploid, competitive growth, sensitive at the IC10 concentration of epoxiconazole relative to wt PMID:32919014
- PPT2 (holo-): null, homozygous diploid, competitive growth, sensitive at the IC50 concentration of epoxiconazole relative to wt PMID:32919014
- PRM5 (pheromone-regulated protein PRM5): null, homozygous diploid, competitive growth, sensitive at the IC50 concentration of epoxiconazole relative to wt PMID:32919014
- PRP22 (DEAH-box ATP-dependent RNA helicase PRP22): null, heterozygous diploid, competitive growth, sensitive at the IC50 concentration of epoxiconazole relative to wt PMID:32919014
- PSY4 (Psy4p): null, homozygous diploid, competitive growth, sensitive at the IC50 concentration of epoxiconazole relative to wt PMID:32919014
- PUS4 (pseudouridine synthase PUS4): null, homozygous diploid, competitive growth, sensitive at the IC50 concentration of epoxiconazole relative to wt PMID:32919014
- RAT1 (ssRNA exonuclease RAT1): null, heterozygous diploid, competitive growth, sensitive at the IC50 concentration of epoxiconazole relative to wt PMID:32919014
- RCN1 (Rcn1p): null, homozygous diploid, competitive growth, sensitive at the IC10 concentration of epoxiconazole relative to wt PMID:32919014
- RCR2 (Rcr2p): null, homozygous diploid, competitive growth, sensitive at the IC50 concentration of epoxiconazole relative to wt PMID:32919014
- RGL1 (Rgl1p): null, homozygous diploid, competitive growth, sensitive at the IC50 concentration of epoxiconazole relative to wt PMID:32919014
- RIM1 (Rim1p): null, homozygous diploid, competitive growth, sensitive at the IC50 concentration of epoxiconazole relative to wt PMID:32919014
- RIM20 (Rim20p): null, homozygous diploid, competitive growth, sensitive at the IC20 concentration of epoxiconazole relative to wt PMID:32919014
- RML2 (mitochondrial 54S ribosomal protein uL2m RML2): null, homozygous diploid, competitive growth, sensitive at the IC50 concentration of epoxiconazole relative to wt PMID:32919014
- RPL34B (60S ribosomal protein eL34 RPL34B): null, homozygous diploid, competitive growth, sensitive at the IC20 concentration of epoxiconazole relative to wt PMID:32919014
- RPL9A (60S ribosomal protein uL6 RPL9A): null, homozygous diploid, competitive growth, sensitive at the IC50 concentration of epoxiconazole relative to wt PMID:32919014
- SED1 (Sed1p): null, homozygous diploid, competitive growth, sensitive at the IC50 concentration of epoxiconazole relative to wt PMID:32919014
- SIP18 (Sip18p): null, homozygous diploid, competitive growth, sensitive at the IC10 concentration of epoxiconazole relative to wt PMID:32919014
- SSK1 (mitogen-activated protein kinase kinase kinase SSK1): null, homozygous diploid, competitive growth, sensitive at the IC50 concentration of epoxiconazole relative to wt PMID:32919014
- SSK2 (mitogen-activated protein kinase kinase kinase SSK2): null, homozygous diploid, competitive growth, sensitive at the IC50 concentration of epoxiconazole relative to wt PMID:32919014
- STD1 (Std1p): null, homozygous diploid, competitive growth, sensitive at the IC50 concentration of epoxiconazole relative to wt PMID:32919014
- SUL1 (sulfate permease): null, homozygous diploid, competitive growth, sensitive at the IC50 concentration of epoxiconazole relative to wt PMID:32919014
- SYO1 (Syo1p): null, homozygous diploid, competitive growth, sensitive at the IC50 concentration of epoxiconazole relative to wt PMID:32919014
- TMA46 (translation machinery-associated protein TMA46): null, homozygous diploid, competitive growth, sensitive at the IC50 concentration of epoxiconazole relative to wt PMID:32919014
- TOM40 (TOM complex pore protein TOM40): null, heterozygous diploid, competitive growth, sensitive at the IC50 concentration of epoxiconazole relative to wt PMID:32919014
- TRP2 (anthranilate synthase TRP2): null, homozygous diploid, competitive growth, sensitive at the IC20 concentration of epoxiconazole relative to wt PMID:32919014
- TRP3 (bifunctional anthranilate synthase/indole-3-glycerol-phosphate synthase): null, homozygous diploid, competitive growth, sensitive at the IC20 concentration of epoxiconazole relative to wt PMID:32919014
- TRP4 (anthranilate phosphoribosyltransferase): null, homozygous diploid, competitive growth, sensitive at the IC20 concentration of epoxiconazole relative to wt PMID:32919014
- TRX1 (thioredoxin TRX1): null, homozygous diploid, competitive growth, sensitive at the IC50 concentration of epoxiconazole relative to wt PMID:32919014
- UBR1 (E3 ubiquitin-protein ligase UBR1): null, homozygous diploid, competitive growth, sensitive at the IC50 concentration of epoxiconazole relative to wt PMID:32919014
- UBR2 (putative ubiquitin-protein ligase UBR2): null, homozygous diploid, competitive growth, sensitive at the IC50 concentration of epoxiconazole relative to wt PMID:32919014
- UTR1 (NADH/NAD(+) kinase): null, homozygous diploid, competitive growth, sensitive at the IC20 concentration of epoxiconazole relative to wt PMID:32919014
- YCR022C (uncharacterized protein): null, homozygous diploid, competitive growth, sensitive at the IC50 concentration of epoxiconazole relative to wt PMID:32919014
- YER066C-A: null, homozygous diploid, competitive growth, sensitive at the IC20 concentration of epoxiconazole relative to wt PMID:32919014
- YER181C (uncharacterized protein): null, homozygous diploid, competitive growth, sensitive at the IC50 concentration of epoxiconazole relative to wt PMID:32919014
- YGR139W: null, homozygous diploid, competitive growth, sensitive at the IC50 concentration of epoxiconazole relative to wt PMID:32919014
- YGR176W: null, homozygous diploid, competitive growth, sensitive at the IC20 concentration of epoxiconazole relative to wt PMID:32919014
- YLR169W: null, homozygous diploid, competitive growth, sensitive at the IC20 concentration of epoxiconazole relative to wt PMID:32919014
- YLR171W: null, homozygous diploid, competitive growth, sensitive at the IC20 concentration of epoxiconazole relative to wt PMID:32919014
- YML047W-A: null, homozygous diploid, competitive growth, sensitive at the IC50 concentration of epoxiconazole relative to wt PMID:32919014
- YMR031W-A: null, homozygous diploid, competitive growth, sensitive at the IC50 concentration of epoxiconazole relative to wt PMID:32919014
- YMR306C-A: null, homozygous diploid, competitive growth, sensitive at the IC50 concentration of epoxiconazole relative to wt PMID:32919014
- YOL037C: null, homozygous diploid, competitive growth, sensitive at the IC50 concentration of epoxiconazole relative to wt PMID:32919014
- YOL085C (uncharacterized protein): null, homozygous diploid, competitive growth, sensitive at the IC50 concentration of epoxiconazole relative to wt PMID:32919014
- YPL264C (uncharacterized protein): null, homozygous diploid, competitive growth, sensitive at the IC50 concentration of epoxiconazole relative to wt PMID:32919014
- YVC1 (Yvc1p): null, homozygous diploid, competitive growth, sensitive at the IC50 concentration of epoxiconazole relative to wt PMID:32919014
